Set: cas1
Organism: Homo sapiens
Source: Enrichr library Jensen TISSUES
Set type: genes or proteins expressed in a tissue or cell type
Resource: http://tissues.jensenlab.org/

Genes (14):
- CASD1 (CAS1 domain sialic acid O acetyltransferase 1)
- CASS4 (Cas scaffold protein family member 4)
- CASZ1 (castor zinc finger 1)
- CDK14 (cyclin dependent kinase 14)
- CTNND1 (catenin delta 1)
- DCTD (dCMP deaminase)
- EFS (embryonal Fyn-associated substrate)
- FSHB (follicle stimulating hormone subunit beta)
- GALM (galactose mutarotase)
- GATAD1 (GATA zinc finger domain containing 1)
- HOXD4 (homeobox D4)
- LSS (lanosterol synthase)
- SNORD81 (small nucleolar RNA, C/D box 81)
- UXS1 (UDP-glucuronate decarboxylase 1)
